# Spinocerebellar Ataxia Type 7

Organism: Homo sapiens
Source: DisGeNET, curated associations
Class: Disease or Syndrome

Associated genes (34):
- ATXN7 (ataxin 7): score 0.80; CTD, GENOMICS_ENGLAND; 3 papers
- ATXN1 (ataxin 1): score 0.33; CTD; 4 papers
- ATXN2 (ataxin 2): score 0.32; CTD; 2 papers
- CACNA1A (calcium voltage-gated channel subunit alpha1 A): score 0.31; CTD; 2 papers
- FOXC1 (forkhead box C1): score 0.30; CTD; 1 papers
- GFI1 (growth factor independent 1 transcriptional repressor): score 0.30; CTD; 1 papers
- GRID2 (glutamate ionotropic receptor delta type subunit 2): score 0.30; CTD; 0 papers
- GRM1 (glutamate metabotropic receptor 1): score 0.30; CTD; 0 papers
- MME (membrane metalloendopeptidase): score 0.30; CTD; 0 papers
- PPP2R2B (protein phosphatase 2 regulatory subunit Bbeta): score 0.30; CTD; 1 papers
- PRKCG (protein kinase C gamma): score 0.30; CTD; 1 papers
- SPTBN2 (spectrin beta, non-erythrocytic 2): score 0.30; CTD; 0 papers
- TRPC3 (transient receptor potential cation channel subfamily C member 3): score 0.30; CTD; 0 papers
- CACNA1G (calcium voltage-gated channel subunit alpha1 G): score 0.30; CTD; 0 papers
- RUBCN (rubicon autophagy regulator): score 0.30; CTD; 0 papers
- STUB1 (STIP1 homology and U-box containing protein 1): score 0.30; CTD; 0 papers
- NOP56 (NOP56 ribonucleoprotein): score 0.30; CTD; 0 papers
- AFG3L2 (AFG3 like matrix AAA peptidase subunit 2): score 0.30; CTD; 1 papers
- CIC (capicua transcriptional repressor): score 0.30; CTD; 1 papers
- TDP2 (tyrosyl-DNA phosphodiesterase 2): score 0.30; CTD; 0 papers
- WWOX (WW domain containing oxidoreductase): score 0.30; CTD; 0 papers
- ANO10 (anoctamin 10): score 0.30; CTD; 0 papers
- CWF19L1 (CWF19 like cell cycle control factor 1): score 0.30; CTD; 0 papers
- SNX14 (sorting nexin 14): score 0.30; CTD; 0 papers
- SCYL1 (SCY1 like pseudokinase 1): score 0.30; CTD; 0 papers
- ELOVL5 (ELOVL fatty acid elongase 5): score 0.30; CTD; 0 papers
- UBA5 (ubiquitin like modifier activating enzyme 5): score 0.30; CTD; 0 papers
- RBM17 (RNA binding motif protein 17): score 0.30; CTD; 1 papers
- TTBK2 (tau tubulin kinase 2): score 0.30; CTD; 1 papers
- VWA3B (von Willebrand factor A domain containing 3B): score 0.30; CTD; 0 papers
- SYT14 (synaptotagmin 14): score 0.30; CTD; 0 papers
- ATXN1L (ataxin 1 like): score 0.30; CTD; 1 papers
- TGM6 (transglutaminase 6): score 0.30; CTD; 0 papers
- CCDC88C (coiled-coil and HOOK domain protein 88C): score 0.30; CTD; 0 papers

UMLS: C0752125
